Oxymetazoline hydrochloride
Homo sapiens, DSigDB

Evidence: approved drug, ChEMBL activity

Targets (2):
- HTR1A (5-hydroxytryptamine receptor 1A): EC50 70.0 nM
- KCNH2 (potassium voltage-gated channel subfamily H member 2): Potency 11220.2 nM
